progressive familial intrahepatic cholestasis
Rattus norvegicus, Alliance of Genome Resources disease annotations

An intrahepatic cholestasis characterized by early onset of chronic unremitting cholestasis of hepatocellular origin that progresses to hepatic fibrosis, cirrhosis, and end-stage liver disease before adulthood.

Identifier: DOID:0070221
Synonyms: PFIC
Parent terms: is a intrahepatic cholestasis; is a genetic disease
Child terms with annotated genes: progressive familial intrahepatic cholestasis 2 (1); progressive familial intrahepatic cholestasis 3 (1); progressive familial intrahepatic cholestasis 4 (1); progressive familial intrahepatic cholestasis 5 (1); progressive familial intrahepatic cholestasis 1 (1)
Evidence codes: IEA electronic annotation

Associated genes (15):
- Myo5b (myosin Vb): implicated via orthology, IEA based on MYO5B (Hsa)
- Atp8b5 (ATPase, class I, type 8B, member 5): implicated via orthology, IEA based on DNF2 (Sce)
- Atp10a (ATPase phospholipid transporting 10A (putative)): implicated via orthology, IEA based on DNF2 (Sce)
- Atp8b3 (ATPase phospholipid transporting 8B3): implicated via orthology, IEA based on DNF2 (Sce)
- Atp10d (ATPase phospholipid transporting 10D (putative)): implicated via orthology, IEA based on DNF2 (Sce)
- Kif12 (kinesin family member 12): implicated via orthology, IEA based on KIF12 (Hsa)
- Usp53 (ubiquitin specific peptidase 53): implicated via orthology, IEA based on USP53 (Hsa)
- Slc51a (solute carrier family 51 member A): implicated via orthology, IEA based on SLC51A (Hsa)
- Vps33b (VPS33B, late endosome and lysosome associated): implicated via orthology, IEA based on VPS33B (Hsa)
- Zfyve19 (zinc finger FYVE-type containing 19): implicated via orthology, IEA based on ZFYVE19 (Hsa)
- Atp8b2 (ATPase phospholipid transporting 8B2): implicated via orthology, IEA based on DNF2 (Sce)
- Atp10b (ATPase phospholipid transporting 10B): implicated via orthology, IEA based on DNF2 (Sce)
- Pskh1 (protein serine kinase H1): implicated via orthology, IEA based on PSKH1 (Hsa)
- Atp8b4 (ATPase phospholipid transporting 8B4 (putative)): implicated via orthology, IEA based on DNF2 (Sce)
- Sema7a (semaphorin 7A (John Milton Hagen blood group)): implicated via orthology, IEA based on SEMA7A (Hsa)

Further genes annotated to more specific terms (5):
Tjp2, Nr1h4, Atp8b1, Abcb11, Abcb4
